Organism: Homo sapiens
Source: Enrichr library ProteomicsDB 2020
Set type: proteins with high abundance in a cell line or tissue by mass spectrometry
Resource: https://www.proteomicsdb.org/

Genes (270):
H4C9, SLC25A13, PES1, MATR3, EPC1, KDM6A, NOC4L, TRA2A, ADAT1, RMND1, REST, SRSF9, MAGOHB, HACD3, MAGOH, LAMTOR3, NOP56, NOL11, LATS1, HNRNPA2B1, WDR12, LMNB2, SREBF2, HNRNPH1, ITGB8,
TMEM201, SNRPD3, SLC25A10, LIMA1, ZBTB2, SYNPO, EFTUD2, SLC2A1, RGL2, BCOR, GTPBP4, NOL7, HNRNPA3, HNRNPH3, NIFK, FCER1G, HNRNPF, SUN1, TPCN1, VDAC1, NDEL1, MANSC1, WDR74, WDR75, DDX10,
LYST, ELAVL1, HMGA1, H1-0, TBL3, NDUFB1, CASZ1, ATP1A1, RCL1, UTP18, NIP7, FAAP100, SURF6, TARDBP, MTX2, BOP1, DDX18, PLEC, TNRC18, SLC25A5, CSE1L, NOP10, STOML2, H1-2, RPL7L1,
TRERF1, ITIH3, DHRS2, MTX3, HEATR1, MAK16, RRS1, AHDC1, POTEF, RBM3, SF3B4, COX6A1, ABLIM1, NDUFS7, ATP6V0D2, HNRNPL, PWP2, PPAN, RNPS1, HNRNPH2, PLAUR, DCAF13, ATAD1, TOMM40, MPHOSPH10,
DDX21, ACTN1, EVI5, RSL1D1, ACTG1, ARHGAP39, RRP12, PLGRKT, MTCH2, UQCRC1, TMEM43, UQCRC2, WDR36, VDAC2, H1-1, MT-CO2, SRSF3, BARD1, LARP6, PLEKHG3, NOL6, GNG12, CEBPZ, RPL14, HNRNPM,
EMG1, HNRNPR, SAMM50, DHX9, BAG2, NOP14, CBFA2T2, KIRREL1, MRTO4, SIK2, SENP6, CAV1, DBN1, RHOT2, VIM, EIF4A3, SNRPF, SMPDL3B, LMNA, SNW1, RSL24D1, DDX39B, RBM8A, KRT75, PHB1,
SNX14, THY1, SLC16A1, DNTTIP2, RRP1, MYO19, RBFOX2, MACROH2A2, TBX3, ACTB, DDX47, PHF12, LGALS1, DDX56, NDUFS5, MACROH2A1, MYO1B, TNRC6C, GPRC5A, EBP, NAT10, NDUFB9, H1-4, VDAC3, SNRPD1,
SNRPA1, RPS26, HNRNPC, BMS1, GTF2IRD1, CSPP1, FBL, SRSF10, PROCR, CBX3, WDR46, KRT17, UTP6, MTCH1, PHB2, ALCAM, SNRPD2, RRP9, TOMM22, USP40, NUP43, LMTK2, SNU13, IMP3, RBM12B,
NGDN, RALY, PABPN1, RCC1, RBM14, FBLL1, MRPL23, ATAD3A, CNN1, SF3A3, WDR3, UQCRB, BRIX1, UTP15, WDR43, NOL10, SRSF1, EIF6, POLI, NDUFA13, AATF, ASPM, UTP14A, NOP58, TRA2B,
MYADM, FLOT1, HNRNPDL, KRR1, PRNP, RMDN2, TCIRG1, NOP2, FOSL2, NEFL, MGST3, ATP6V0C, EMD, SNRPC, BSG, EBNA1BP2, RPS27L, KIDINS220, FLOT2, SRSF2, ALYREF, APOBEC3B, PHF21A, NUP62, SRSF6,
PRPF38A, LAMTOR1, NUP54, NUP85, LMNB1, SSR4, UQCRFS1, MYO1C, FBXO11, PRPF19, PDLIM7, PLXNA2, TTC21B, OCIAD2, SPTBN1, STARD13, IMP4, ZNF326, SFXN3, DERL1

Gene list: Bone U2-OS BTO:0001938 CYTOSKEL BioRep1 heavy
